Organism: Homo sapiens
Source: Harmonizome dataset HPO Gene-Disease Associations
Set type: phenotype
Association: gene-phenotype associations by mapping disease genes to disease phenotypes
Measurement: association by data aggregation

Genes (11):
AAGAB, ABCC8, AKT2, APOE, BEAN1, GCK, HMGA1, HNF1B, HNF4A, LDB3, PAX4

Gene list: late onset
A type of adult onset with onset of symptoms after the age of 60 years. (Human Phenotype Ontology, HP_0003584)
Link: http://compbio.charite.de/hpoweb/showterm?id=HP:0003584
